Organism: Homo sapiens
Source: ChEA3 tissue library, lymphatic
Content: genes co-expressed with the factor in samples of this tissue

Co-expressed genes (300):
CHAF1A, DHFR, ZWILCH, CEP55, CHEK1, CDC25A, SPDL1, PCNA, TOPBP1, E2F1, LMNB2, TRIP13, CCDC15, DSN1, SPINDOC, MCM3, LMNB1, PLK4, BRCA1, NCAPD2, E2F7, ALYREF, SUV39H2, USP1, EME1,
CCND1, TPX2, CCDC34, NSD2, MTREX, EXO1, SET, STIL, MCM10, WDHD1, ZFP91, CENPH, FANCI, E2F8, NOL11, RRM1, BUB1, CDT1, ABCE1, ARHGAP11A, SYNCRIP, POLR2D, KPNB1, EIF3A, BUB1B,
CENPE, NPM1, HMGA1, EXOSC9, ZDHHC13, DHX9, CDC6, TIMELESS, TFAM, SCRN1, SQLE, JRKL, HDAC2, MCM2, UHRF1, ANLN, WDR76, RANBP6, CKAP5, CCDC112, SMC4, KIF23, HNRNPM, PFAS, NUDT21,
CBX2, CENPI, FIGNL1, RAD51AP1, NONO, TSR1, SLBP, HAUS6, HDGF, BRIP1, ORC1, PARPBP, PNPT1, DLGAP5, TCF19, TXNRD1, CIP2A, TYMS, KIF14, CCT2, TUBB, RRAS2, DEK, CBX3, HMMR,
SKIC3, INCENP, GINS1, TNFSF18, FOXM1, IPO7, CDCA7L, KIF20A, FADS1, DNA2, PPIL1, PPP1R14B, NRAS, TOP2A, PDCD11, PSMD2, UCHL1, SH2D5, MMP1, NUP205, KIF20B, GTSE1, SPC24, XRCC5, BNC1,
ILF2, HJURP, RECQL, HDAC1, NDC1, KNL1, PRPF19, NEK2, MYEOV, C18orf54, AGPAT5, CDCA4, RGS4, PNMA2, NCAPG, MEIOB, TFPI2, UBA2, MYBL2, STMN1, RUMY3, RWDD4, ESX1, PPM1G, KHSRP,
POLR3G, SMC2, TSLIG3B, HNRNPR, APLN, RPP40, NCR3LG1, ANP32A, ZWINT, KIFC1, NUDCD1, SGO2, MCM4, RPSAP52, FBXO5, SLC12A2, ASPM, DUSP5P1, POLQ, RUVBL1, MCM5, CCNA2, ACTR2, CCNB1, KRT8P49,
MRTO4, CSE1L, ERCC6L, SERBP1, ANO4, SAE1, SUPT16H, KIF4A, NUF2, GDI2, KLHL35, CCIN, CDCA5, RCCD1, MARCHF4, GBX2, TWNK, PBK, ACTL6A, CD109, RANP1, HNRNPA1, UTP18, NAT10, MCM7,
RP11-424C20.2, ESM1, MELK, HS2ST1, CDC45, RFWD3, RHOQP1, DLL3, FKBP1A, RGS20, LZIC, RP11-578F21.10, CENPO, COL13A1, SHCBP1, ARHGAP19, RAD21, SUZ12, LRRC38, MSH2, YBX1P10, DRAP1, SF3A3, LIG1, MATR3,
PSMD4P1, TRAM2, NT5E, SACK1D, CENPA, PI4K2B, ANKRD13B, CCT5, PFKP, AGPS, PKIA, AJUBA, ZGRF1, MCM6, CENPU, NUDT11, MEX3D, PIMREG, TMEM158, KCTD8, THOC3, CDC25C, ESF1, MRGPRX3, POLD1,
CDC7, DENR, MCMBP, CCT6A, SRP72, NCBP2, MIS18A, RNASEH2A, CCT7, DSCC1, GAL, GAPDHP67, WDR1, MRGPRX4, KIF15, PRR11, BIRC5, SSRP1, IGKV1OR9-2, IFNE, RP11-381E24.1, FJX1, CDC23, COIL, BLM,
SSB, TCEA1, DDX21, PTX3, MARCKS, SKA3, NCAPG2, ACTG1, ZNF804A, DKK1, MKI67, PRPF40A, YBX1, IFNWP19, CUL4B, FEN1, ECT2, RP1-89D4.1, SPOCD1, NUSAP1, NDC80, TADA2A, CCNB2, BYSL, PAICS

Transcription factor: ZNF367 (zinc finger protein 367)
